Organism: Homo sapiens
Source: Gene Ontology annotations
Aspect: molecular function
Evidence codes: EXP inferred from experiment; IEA electronic annotation

Genes annotated directly (1):
- IL4I1 (interleukin 4 induced 1): enables, EXP PMID:17356132; EXP PMID:25767141; EXP PMID:26673964; EXP PMID:31812258; 2 more

GO term: L-phenylalaine oxidase activity
Catalysis of the reaction: H2O + L-phenylalanine + O2 = 3-phenylpyruvate + H2O2 + NH4+.
Identifier: GO:0106329
Parent terms: is a L-amino-acid oxidase activity
